Therapeutic Target Database, clinical trial target

Drugs by highest clinical status
Phase 1: Synthetic neutrophil inhibitor peptide (inhibitor)


Target: PMN apoptosis and chemotaxis (PMNAC)
